Organism: Candida albicans SC5314
Source: Gene Ontology annotations
Aspect: biological process
Evidence codes: IBA biological aspect of ancestor; IEA electronic annotation

Genes annotated directly (1):
- CAALFM_C602310WA (deubiquitination module subunit): acts upstream of or within, IEA | involved in, IBA

GO term: RITS complex assembly
The aggregation, arrangement and bonding together of a set of components to form a RITS complex.
Identifier: GO:1904802
Synonyms: RITS complex formation
Parent terms: is a protein-RNA complex assembly
